regulation of presynapse assembly
Canis lupus familiaris, Gene Ontology annotations

Any process that modulates the frequency, rate or extent of presynapse assembly.

Identifier: GO:1905606
Synonyms: regulation of presynapse biogenesis; regulation of presynaptic terminal assembly
Parent terms: is a regulation of synapse assembly; is a regulation of presynapse organization
Regulates: regulates presynapse assembly
Aspect: biological process
Evidence codes: IBA biological aspect of ancestor; IEA electronic annotation

Genes annotated directly: involved in, IBA; IEA (4):
- LRFN5 (leucine rich repeat and fibronectin type III domain containing 5)
- GPC4 (glypican 4)
- LRRC4B (leucine rich repeat containing 4B)
- LRFN4 (leucine rich repeat and fibronectin type III domain containing 4)

Genes annotated directly: involved in, IEA (11):
CBLN1, NTNG2, SNCA, MDGA1, IL1RAP, FZD1, LRRTM3, IL1RAPL2, WNT3A, EIF4G1, IL1RAPL1
